# positive regulation of axon extension involved in axon guidance (GO:0048842)

Organism: Rattus norvegicus
Source: miEAA, GO Annotations indirect mature

microRNAs (6):
rno-miR-29b-3p, rno-miR-29a-3p, rno-miR-99a-5p, rno-miR-203a-3p, rno-miR-150-5p, rno-miR-494-3p
